Negative Regulation of Smooth Muscle Cell Migration (GO:0014912)
Homo sapiens, Enrichr library GO Biological Process 2026

Set type: genes annotated to a Gene Ontology biological process
Resource: http://www.geneontology.org/

Genes (15):
- ADIPOQ (adiponectin, C1Q and collagen domain containing)
- AIF1 (allograft inflammatory factor 1)
- BMP4 (bone morphogenetic protein 4)
- BMPR1A (bone morphogenetic protein receptor type 1A)
- CORO1B (coronin 1B)
- IGFBP3 (insulin like growth factor binding protein 3)
- IGFBP5 (insulin like growth factor binding protein 5)
- LRP1 (LDL receptor related protein 1)
- MEF2C (myocyte enhancer factor 2C)
- NDRG4 (NDRG family member 4)
- PRKG1 (protein kinase cGMP-dependent 1)
- SERPINE1 (serpin family E member 1)
- SLIT2 (slit guidance ligand 2)
- TPM1 (tropomyosin 1)
- TRIB1 (tribbles pseudokinase 1)
